Organism: Homo sapiens
Source: Harmonizome dataset Tabula Sapiens Gene-Cell Associations
Set type: cell type
Association: gene-cell type associations by differential expression of gene across cell types
Measurement: gene expression by RNA-seq

Genes (100):
OTUD7A KLRC1 CXCR6 SLA2 KLRC4 CD7 ZNF80 ITPRIPL1 PPIAL4G UTS2 PTGER2 CD8A SYTL3 SMCHD1 FYN ZNF831 IL7R CD8B IPCEF1 BRDT HERC5 CNOT6L LYAR CLDND1 CLEC2D
SNAI3 LEPROTL1 SYTL2 KLRK1 ZBTB25 AKNA RAB39B PTPRC CD96 CREBZF CCSER2 HMGB2 MGAT4A IL18RAP PARP8 THEMIS PPP2R5C GBP5 STK4 XCL1 PDCD1 ZNF224 ATP7A SLFN12L CST7
YPEL4 CYTIP APBA2 AKAP5 GPR171 RASGRP1 PRDM1 RUNX3 ANXA2R YPEL1 BATF CAMK4 TCAF2 BUB3 ARHGEF7 ZNF483 CCDC66 BTN3A2 PDE3B ZNF540 SARAF KLRD1 FAM184B ZFP69B GCC2
RORA KLRC2 SATB1 ZNF250 RICTOR BTN3A1 CDC42SE2 ERN1 EVL CDC14A BRD9 CPA5 METTL4 IL2 GFI1 SAP30 IL18R1 STK17A VAMP4 ATG2A SESN1 ZBTB49 PIK3R1 DAPK2 TTC39C

Set: Mammary-t cell
t cell from mammary associated with CL_0000084 (Tabula Sapiens)
